Organism: Homo sapiens
Source: Enrichr library DisGeNET
Set type: genes associated with a disease
Resource: https://www.disgenet.org

Genes (14):
CCNA2, CCND1, COL10A1, CWC27, FBN1, FGFR3, GPX4, HDAC6, MMP13, PTH, PTH1R, PTHLH, RMRP, SBDS

Set: Metaphyseal chondrodysplasia
